# BL840 (UBE2A)

Organism: Homo sapiens
Source: Harmonizome dataset NURSA Protein Complexes
Set type: protein complex
Association: protein-protein complex associations by identification of protein in complex recovered using IP-MS
Measurement: protein complex by immuno-precipitation followed by mass spectrometry

Genes (411):
FLG2 EXOSC10 CCT4 RPL17P39 USP39 SPATS2 HSPA8 RPL21 RICTOR TOP2A SRP14 EIF3B NOL11 RBM10 NIBAN2 WDR36 CCT5 GARS1 FUBP3 H1-3 SEPTIN2 SPAG17 GC GCN1 TTK
RPS7 CCT8 TRIP13 CPSF6 RPL13 DNAH2 HNRNPU RPLP1 PRPF40A CNOT9 PRPF8 TARS1 SNRNP200 RPL3 SRRT PGAM1 SF3B2 ACTN4 WAPL TMPO MKI67 CKAP5 HNRNPD HDLBP DCD
GOLGA4 NCAPG GTSE1 DDX17 RACGAP1 PRPF3 LMNA LDHA ACTR5 RANBP2 HNRNPM CSE1L SF3A1 PTBP1 FN1 PUM1 WRNIP1 EPB41L2 SFPQ DIDO1 RPLP2 TUBB PKN2 RFC2 MARS1
HELLS HNRNPF XRCC1 INTS1 TKT RAVER1 SP1 EIF5B HSPA5 SMARCA1 RANGAP1 RPS14 ZHX1 SEPTIN9 AKAP6 DKC1 RAD50 RBM39 RPS2 SUPT16H SERPINB13 HSPA1B EEF1D RBBP4 TRIM28
ZC3H11A POLDIP3 SF3B3 EIF3D RPL29 PDE7A RBP7 CCAR1 MAD1L1 RPL8 SYNCRIP RPL7 ZNF213 RXRB DDX39A KPNA1 UBXN1 RPS18 PARP1 RFC1 EIF4G1 ZNF148 AKT1S1 DNM2 RPRD2
YBX1 DMAP1 RPL28 DSG1 RBM15 KIF23 RPL11 NUDC RPS3A U2AF2 PCBP2 DDB1 HP1BP3 NELFCD PABPC1 RPL15 AHNAK UBE4B ZNF513 MVP PKP3 CALR UBTF MATR3 DDX5
MSH6 MSH2 PAPSS2 MYBBP1A EIF2S1 TOP1 TUBA1B XRCC6 ELAVL1 RPL35 ACTA1 PDXDC1 GAPDH PNO1 RUVBL1 POLR1A AARS1 RPL9 HNRNPR TPI1 MTREX TOP2B NAT10 ERCC6 ZC3H13
FASN MRPL39 HCFC1 ILF3 GTF3C5 KLC2 RFC4 RPL10A FNBP4 PCMT1 EIF4A2 HSP90AA1 HNRNPK BLM NOLC1 UBA1 TUBA3E HEATR1 MAP2K2 CLASP2 CNOT1 HOOK3 NDRG1 FHIP1B HNRNPH2
ANXA2 HSPD1 SAXO6 CAND1 HSP90AB1 RPL12 EEF1A1 CPS1 DHX9 DDX41 NOP58 WDR5 SNRPD1 SND1 NUMA1 SYMPK DDX23 VIRMA DIAPH1 TNPO2 DDX21 API5 S100A9 HDAC1 CCT7
NELFB CLTCL1 H2BC10 CCT2 EIF4A1 PCBP1 NQO1 NPM1 TLN1 FIP1L1 RBMXL1 BTNL8 NACA SART1 RPS13 HNRNPA2B1 RBM28 KIFC1 HOOK1 KDM1A WTAP RPL10 PKD1L3 NUP153 DSP
CELF4 H4C16 CEP170B CLTC LMNB1 SMARCA5 RPL18 HSPA6 MDC1 ACTC1 IGSF9B EIF3A ENO1 PHF8 PKD1 RPL22 CTNND1 LDHB SCAF4 EIF4A3 CCAR2 PRC1 EPRS1 NOP56 TBL3
ANP32E PRDX2 POLR1G GATAD2A HSPA4 DDX46 KIF14 SLTM ANLN RUVBL2 VCP RPL7A DHX15 C4B RPS8 SF3B1 KPNB1 CYFIP1 ZFC3H1 CLASP1 RPL19 TP53BP1 RPL4 MTHFD1 GTF3C2
VWA5A RPS3 CAMK2B KHDRBS1 PRDX1 H2AC8 PWP2 IQGAP1 ACTL6A RPL5 SAFB NOP10 U2AF1 HRNR RASGRF1 HNRNPAB RARS1 BBS2 ARHGEF2 XPO1 CHD4 NACC1 SEPTIN10 ILF2 ZMYND8
HSPA1L HSPB1 TUBB4B KIF5C IGFBP3 XRCC5 CEP170 LRCH1 RPS4Y1 PHGDH YWHAZ RFC5 POU2F3 RFX5 EFTUD2 NONO GTF3C3 DDX50 RFC3 NOP2 CAD GTF3C4 ACTB HSP90B1 CCT3
GTF2I MDN1 GPI VIM RBM25 EEF1A2 MAGED2 RPS27A MRE11 HNRNPA1 GTF3C1 AKAP8L ELOA RPLP0 EEF2 ALYREF SET ALDOA PKM ZFR DYNC1H1 PUF60 DDX52 LAS1L RIF1
RBM14 RPL27 DOCK7 TARDBP NFATC2IP CCT6A PRKDC EEF1G PBRM1 TCOF1 ECT2 LARS1 IARS1 GATAD2B NUCLEOLIN FBL RCN1 RPL6 DNAJA1 CSTA DDX3X TUBB6 KIF22 TPR EXOSC6
PDIA3 SMARCA4 ARID2 DBT PRPF19 HNRNPA3 KIF5B U2SURP SMARCC2 CDC5L RAN
